Gene list: 18310505-Table1
Species: Homo sapiens
Database: Harmonizome dataset GeneSigDB Published Gene Signatures
Study: PMID:18310505
Link: http://genesigdb.org/genesigdb/signaturedetail.jsp?signatureId=18310505-Table1
Set type: PubMedID
Association: gene-PubMedID associations by PubMedID of publication reporting gene signature
Measurement: association by data aggregation

Genes (55):
A2M ADH1B AOC3 APOD APOE ASPN BEX1 CCL2 CDH13 CEBPA CES1 CHRDL1 COL11A1 COL13A1 COL21A1 COMP CORIN CRIP1 DPT FABP4 FBLN1 FBXO9 FRZB GDF15 GPR21
HP IBSP IER3 IGF2 IL6 KRT18 LBP LEP LPL MAFF MMP13 NLGN4X OLFML2A OLFML2B OLR1 PCK1 PDE1A PLAC8 PRELP PRKAR2B PTGDS RABGAP1 RARRES2 RBP4 S100A4
SELENOP SERPINF1 SLC7A5 SORBS1 TNFAIP6
